GO term: Mpp10 complex
Species: Canis lupus familiaris
Database: Gene Ontology annotations
Description: A protein complex that forms a subcomplex of the 90S preribosome. In S. cerevisiae, it is composed of Mpp10p, Imp3p and Imp4p.
Identifier: GO:0034457
Parent terms: is a nuclear protein-containing complex; part of nucleolus; part of 90S preribosome
Aspect: cellular component
Evidence codes: IBA biological aspect of ancestor; IEA electronic annotation

Genes annotated directly (4):
- A0A8I3MWI6: part of, IEA
- MPHOSPH10 (M-phase phosphoprotein 10): part of, IEA; IBA
- IMP4 (IMP U3 small nucleolar ribonucleoprotein 4): part of, IBA; IEA
- IMP3 (IMP U3 small nucleolar ribonucleoprotein 3): part of, IBA; IEA
